Organism: Danio rerio
Source: ZFIN single-gene phenotypes, by affected structure or process
Aspect: biological process

Genes whose perturbation gives this phenotype (2):
- adgra2 (adhesion G protein-coupled receptor A2): (disrupted) adgra2<w192/w192> ZDB-PUB-150904-24
- plxna1a (plexin A1a): (decreased process quality) sb2Tg + MO2-plxna1a ZDB-PUB-210601-8

Further genes annotated to more specific terms (1):
- reck (reversion-inducing-cysteine-rich protein with kazal motifs)

Phenotype: dorsal root ganglion development
The process whose specific outcome is the progression of a dorsal root ganglion over time, from its formation to the mature structure.
Identifier: GO:1990791
Synonyms: DRG development
Parent terms: is a ganglion development
Child terms with annotated genes: dorsal root ganglion morphogenesis (1)
